GO term: negative regulation of clathrin-dependent endocytosis
Species: Bos taurus
Database: Gene Ontology annotations
Description: Any process that stops, prevents or reduces the frequency, rate or extent of clathrin-mediated endocytosis.
Identifier: GO:1900186
Synonyms: down regulation of clathrin coated pit-dependent endocytosis; down regulation of clathrin-dependent endocytosis; down regulation of clathrin-mediated endocytosis; down-regulation of clathrin coated pit-dependent endocytosis; down-regulation of clathrin-dependent endocytosis; down-regulation of clathrin-mediated endocytosis
Parent terms: is a negative regulation of receptor-mediated endocytosis; is a regulation of clathrin-dependent endocytosis
Regulates: negatively regulates clathrin-dependent endocytosis
Aspect: biological process
Evidence codes: IBA biological aspect of ancestor; IEA electronic annotation; ISS sequence or structural similarity

Genes annotated directly (2):
- UNC119 (unc-119 lipid binding chaperone): involved in, IEA; ISS; IBA
- UBQLN2 (ubiquilin 2): involved in, IEA
